5q- syndrome
Homo sapiens, Enrichr library Rare Diseases AutoRIF Gene Lists

Set type: genes associated with a disease
Resource: https://amp.pharm.mssm.edu/geneshot/

Genes (163):
ADAR, ADGRV1, ADRB2, AGO2, APC, ARG1, ARPC1B, ASXL1, ATOX1, BCL2, BCR, BMI1, CALR, CASP3, CD14, CD19, CD1A, CD34, CD38, CD4, CD44, CD68, CD74, CD79A, CD80,
CD83, CDC25C, CDKN1A, CDKN2A, CETN3, CHAT, CNOT7, CNOT8, CRBN, CSF1R, CSF2, CSF3R, CSNK1A1, CUX1, CXXC4, DDX41, DIAPH1, DNMT3A, EGR1, EPO, ERCC1, ERG, EZH2, FANCD2, FAS,
FGF1, FGF2, FLI1, FLT1, FLT3, FLT4, FOS, FOXP3, G3BP1, GALE, GAN, GATA1, GLRA1, GYPA, HBA2, HGF, HMMR, HRC, HSPA9, IDS, IL12B, IL3, IL4, IL5, IL7R,
IL9, IRF1, ITK, JAK2, KDM3B, KDM6A, KIT, KL, KLF1, KLF4, LARP1, LEF1, LGI1, LIN28B, LYSMD3, MAML1, MDM2, MECOM, MEF2C, MOS, MPL, MSC, MSX2, MTOR, MYC,
MYD88, NF1, NME4, NPM1, NRAS, PCNA, PDGFRB, PITX1, PPIC, PRC1, PTER, RAB20, RARS1, RBM22, REN, RNH1, RPL11, RPL22, RPL23, RPL26, RPL29, RPL35A, RPL5, RPS14, RPS17,
RPS19, RPS24, RPS6, RPS7, RUNX1, S100A8, S100A9, SBDS, SCT, SETBP1, SF3B1, SH3TC2, SLC36A1, SMIM3, SPARC, SPI1, SRC, SRSF2, STS, SYK, TET2, TGFB1, TIRAP, TLE5, TLR4,
TNF, TNIP1, TP53, TPBG, TPO, TRAF6, TRRAP, U2AF1, VIT, VSIG4, VWF, ZMYND10, ZRSR2
